Organism: Rattus norvegicus
Source: Gene Ontology annotations
Aspect: biological process
Evidence codes: IMP mutant phenotype

Genes annotated directly (1):
- Efnb3 (ephrin B3): involved in, IMP PMID:17626212

Further genes annotated to more specific terms (1):
Nlgn1

GO term: positive regulation of presynapse assembly
Any process that activates or increases the frequency, rate or extent of presynapse assembly.
Identifier: GO:1905608
Synonyms: positive regulation of presynapse biogenesis; positive regulation of presynaptic terminal assembly; up regulation of presynapse assembly; up regulation of presynapse biogenesis; up regulation of presynaptic terminal assembly; up-regulation of presynapse assembly
Parent terms: is a positive regulation of cellular component organization; is a regulation of presynapse assembly
Regulates: positively regulates presynapse assembly
Child terms with annotated genes: positive regulation of presynaptic active zone assembly (1)
